# PD139573

Organism: Homo sapiens
Source: Probes & Drugs

Targets (4):
- F13A1 (coagulation factor XIII A chain): covalent; biochemical pActivity 6.33
- TGM1 (transglutaminase 1): biochemical pActivity 5.11
- TGM2 (transglutaminase 2): biochemical pActivity 7.22
- TGM3 (transglutaminase 3): covalent
